Factor: ELK3 (ETS transcription factor ELK3) (part 1 of 4)
Species: Homo sapiens
Database: GTRD 20.06
Method: at least one ChIP-seq meta-cluster of the factor in the promoter, -1000 to +100 bp from the transcription start site

Bound genes (11410):
MRPL13, BACE1, ENSG00000274414, HAVCR2, RAB5B, DAW1, ENSG00000257489, PIKFYVE, SET, RARS1, STOML1, AXL, DHFR, TUG1, IGF1R, RN7SL326P, PGBD4, BRF2, SPEF2, FABP5P5, AC131934.1, AL391869.1, SINHCAF, RUNDC1, TMEM128,
GGCT, URI1, ENSG00000227946, NPTN, ENSG00000233246, PALM3, NOXA1, RNU6-92P, ANKRD13B, TSEN15, B4GALT4, WDR11-DT, SH2D2A, CLPSL1, SEPTIN2, FDX2, PRKAB2, TMEM168, BCL10, TIMM44, ENSG00000229247, FAM66C, ENSG00000267144, CTSZ, TPP1,
RPAP1, NDUFS2, CD3D, PELI2, MAEA, ITGA2, ENSG00000214439, ZSWIM1, AC125494.1, ZNF19, PROSER2, TVP23C-CDRT4, ENSG00000259925, TTC39A, COL6A3, GALNT7, RNH1, ENSG00000124593, MTRFR, TMEM101, RBM18, SGSM2, GPR4, CAP1P2, ZNF235,
ANKHD1-EIF4EBP3, LOC101927572, MYC, THAP7-AS1, HOXA5, RNF213, MRPL24, ENSG00000226330, LRP10, TRMT5, TRIM2, CACNA2D4, VCP, WSB2, NFIC, GSE1, ENSG00000216775, ENSG00000230530, TMEM70, LARP7, LIMK1, SFRP1, TMEM39B, UVSSA, MIR2113HG,
TAMM41, SMG5, FANCA, EEF2, ENSG00000188223, FSIP1, CD163L1, TRMT112P8, BRD9, CHRAC1, RBBP8, MIR9-1, PSMB1, MARK4, CENPK, ENSG00000277288, ANKRD17, RPIA, ARFGAP1, NPHP4, GUSB, FAM234A, ENSG00000230068, ABRAXAS1, AC107072.1,
NONO, ADAMTS10, EEF2KMT, ENSG00000276233, MTRR, CDKN1B, RYR3, AC087752.3, FUT8, HNRNPUL2, MRTFB, FBXL8, ENSG00000236857, U2AF1L4, ARID1B, NEU2, RARA, FRG1-DT, ARL3, PSMG1, TAB3, C1orf74, CLEC11A, QRFP, BLZF1,
ST13P12, CDC37L1, OAS3, RFC2, HIBCH, PLEKHG3, APMAP, IFT46, FERMT3, LOXL2, MTCL2, ENSG00000279462, TTC13, HYI, ECEL1P2, SHARPIN, ENSG00000232912, ANKRD11, AC008115.4, PACRG-AS3, KRT5, MAP3K5, KLF11, ORMDL3, MIOS,
ZNF616, ENSG00000280035, EEPD1, MFSD8, TEAD3, RNF13, TRIP4, ZNF398, CD247, ENSG00000278914, ZP1, BUD13-DT, PEX10, ENSG00000267314, ZNF695, TMEM39A, Z82214.1, NME1-NME2, ENSG00000235944, NPAS2, MRPS31, ENSG00000243251, RFWD3, ZNF674, C4orf33,
MX1, ZSCAN30, COPS6, NRIP1, POLE2, GNAQ, ITGB8, DAND5, SACK1D, PEX2, ENSG00000244879, FAM240B, MYZAP, ENSG00000276185, ARPP19, RACK1, PPP1R16A, NUDT1, PLA2G4C, ZRANB2, TRMT1, STX8, GNG4, ATG2B, AL031665.2,
FOSL2, DOT1L-AS1, ANKRD33B, EWSAT1, UBC, ENSG00000259132, MIR3155A, ENSG00000176222, CPED1, IKBKB, NIT1, HSPBAP1, AHCYL2, LRFN4, PPP1R3C, FKBP14, DEPP1, RNF168, PTPRS, CDH3, MPZ, SLC39A4, ZNF653, HCN3, GREB1,
RNU4-15P, EYA3, REEP3, OASL2P, SNAPC5, GRIP2, DHX15, CAMSAP2, SAMD13, LEMD1, HSD11B1L, MTA2, AC010487.3, GSK3B-DT, TMEM120A, STRADA, CPT1C, OR7E23P, WDTC1, ZNF274, LINC02987, ENSG00000232675, ENSG00000267532, ZSCAN23, PKIA,
ZNF410, DAPK1, SNHG25, ENSG00000279757, SLC47A1, VRTN, MXD3, TXNDC5, ENSG00000260274, NFYC, DNMT1, GPX2, NKILA, KDM2B, FBXO46, IGBP1, GPR166P, PRKAR1A, SHC4, BX284668.6, NUDT6, ENSG00000174930, YTHDF3, DR1, DUS2,
CCT5, RPS8, ENSG00000229751, MLF2, TUFT1, SIGLEC15, SAYSD1, ZFX, RNU6-8, AL357314.1, DCAF7, KDM5A, ITPRIP, FLYWCH1, RPS2P5, PKIB, PTDSS1, SUGT1P4-STRA6LP, RPRD1A, MECR, HERC4, THUMPD3-AS1, B4GALT6, PRPF40A, TSR3,
TOR1AIP2, H2BC17, ENSG00000236876, CD151, DST, ZCRB1, MIR133B, CPLANE1, MAGEF1, NCAPD3, ARAP3, EMX2OS, ENSG00000245322, USP36, DMC1, AC008897.2, ABCB6, MIR584, RHOBTB3, BX284656.1, SEC23A, EEF1D, PYGB, TXNL1, CLIP3,
ENSG00000230681, FAM174A, ATP13A1, CCM2, RAG1, KCTD21, LINC01315, LOC107985532, PPIG, MPC2, ENSG00000146147, CCDC68, ENSG00000232098, RPUSD3, NSMCE3, COA8, AC004466.2, PLCXD1, C2orf92, FOSB, ITGA9-AS1, GRIA2, SMIM43, LINC01513, DMRTA2,
SPEN, FAM186B, CACNA1D, SLC35H1, G6PD, PSMB9, L2HGDH, PRICKLE3, BRAP, STOM, LIMD1, MITD1, CATSPERD, ENSG00000277755, MYLK2, UROD, CREBBP, ENSG00000228201, MIR7845, MAP4, DDX55P1, PRKAG2, MCUB, ENSG00000236244, ZNF587B,
BSCL2, MECP2, CFAP276, ENSG00000214815, DNAAF3, NPC1, AADAT, SATB2, INVS, MCAT, ZMAT5, COL16A1, NUDCD1, DOCK10, ALDH18A1, NFKBID, MAT1A, WWC2-AS1, ENSG00000224086, SAXO2, DYRK1B, ENSG00000283515, GLOD4, RABL2B, CNOT10,
RREB1, GATA3, PGAP4, NUP37, MAPKAPK5, TFB1M, PLPP1, BTF3, SLC25A38, ENSG00000260735, HTRA1, PDK1, CWH43, TMEM184B-AS1, CNOT12, ENSG00000275198, ENSG00000227482, RNU6-395P, PANK1, APOM, CBR1, SIK2, SIRT3, GTF3C2-AS2, PRELID1,
MIR499B, TP53INP1, SPATC1L, ENSG00000265428, SMIM26, AC092944.1, CFAP53, USP34-DT, SCYL3, CAAP1, ENSG00000234819, RAD51C, CKS2, LARS1, KXD1, SRM, ARPC4-TTLL3, SUGT1-DT, FTSJ3, NECAB3, MCM3AP, ZNF33B, DPH6-DT, RCN2, UBE2Q1,
IFT140, TNNC2, RBSN, ENSG00000228404, METTL6, FGF8, ERP29, MRM2, AC003043.1, YARS1, ZSCAN16-AS1, YTHDF2, MATN1-AS1, LRRC37B, MAP2K4P1, ENSG00000166272, ZNF566-AS1, FKBP2, Z93241.1, AIMP1, ZNF791, RAP2A, PCYT1A, SNUPN, C1orf159,
RPL23AP82, RPS15AP25, HDAC1, SMIM10, AMDHD1, NAPG, ZNF18, MEAK7, ZNF252P-AS1, KARS1, ZSWIM9, ARIH2, IFT27, PNRC1, THG1L, MEX3C, PSMC2, NTN4, FRS2, COX4I1, ESRRA, CDC14B, ESAM-AS1, UBQLN4, ZNF587,
FSD1, RNU11, AEN, TBP, TP53TG5, CD72, SELL, PRKRIP1, CPNE4, ENSG00000260093, FLJ38576, ENSG00000254973, ZHX1-C8orf76, ENSG00000255507, CIRBP-AS1, HOMER3, SLBP, PPEF1, MBTPS1, GNG10, NFATC1, ENSG00000279584, EIF3H, TOM1L2, ADPRS,
MIR3177, SNAPC4, NBPF3, ENSG00000214646, RGP1, VAMP1, MIR3928, ARHGAP19-SLIT1, ENSG00000272677, SYNRG, SDE2, ENSG00000213569, VPS72, ENSG00000237236, ZNF451, COX7A2L, OTOG, NKAIN4, DDIT3, HES3, LINC01011, TLE1, LTBP1, GMNC, LINC01972,
KLHL7, NDUFAB1, BBS7, FAM222A-AS1, SUGT1P4-STRA6LP-CCDC180, UBASH3A, ADAD2, KCTD21-AS1, ZSWIM6, MRPS27, ADAM9, SERPINF1, CAB39P1, PCSK7, AC126763.1, ELP3, AC008622.2, XTBD1, AL021878.2, CYB5R1, SNHG20, UQCC1, SNORD48, INPP5J, MOB1B,
ATP2B2, NMNAT1, KIF11, CDK1, ENSG00000004866, BCO2, RENBP, SNORD1C, HMGN3, AC005906.2, CUL3, MRPL1, SDSL, STK40, ENSG00000280154, DRAM1, CYTH2, MEGF6, MEN1, GLE1, SPIRE1, AP001363.2, SCARNA16, ENSG00000256280, FAXC,
POLR2F, SUV39H2, CTTNBP2, TRIL, LOC401913, SSU72, GRIN2A, NBPF12, ZBTB42, EFCAB7, SNORA21, POM121C, AC015961.2, WLS, INTS6-AS1, UVRAG, WNT2, MUS81, TMEM212, TNKS2, ZEB1, NXF1, RAI14, TRGV7, CSTPP1,
DTD1, MTRES1, ZNF251, ZNF333, RAB18, GLI4, RPL26L1, BAZ2B, NR4A1, ENSG00000234911, FOXO3, TMBIM1, ENSG00000279613, AC090360.1, MRPS12, SP140L, ZNF561-AS1, IQCB1, RUSC1, LARP4, RANGRF, RXFP4, ZNF16, PEX7, CCDC71L,
PDXDC2P, RPL36AL, ZNF823, SDAD1, ESPL1, NAPEPLD, BRIX1, HIC1, PNKD, TYW2, DHRS7B, EAPP, SEC61B, PALD1, ADAMTS7, CHPF2, HSD17B7, FAM180B, SNHG15, ENSG00000259826, MACIR, ZNF320, ENSG00000254791, FUBP3, TSC22D4,
RGS3, ZNF544, DAP3, PICK1, LRRC8E, SLC12A2, FAM149B1, CYB561, ICAM1, ENSG00000272741, ALKBH3, SAMD15, ALDH3A2, UBL5, NHSL1, STX12, NEK9, ENSG00000249819, FAM227B, PTGES2, AC016831.1, WWP1, HLA-DOB, PPARD, SLC13A4,
STXBP2, RPP14, IGSF9B, GAA, RPL27A, MIPEP, MAP1LC3B, G6PC3, BTD, VAV2, BUD31P1, ARHGAP26, PUS7, ENSG00000229539, DCAF16, AC015819.2, BRPF1, RAD9B, PTRH2, NDE1, AL691515.2, CYP3A7-CYP3A51P, ATP13A3, ENSG00000250825, PPAN,
TUFM, CHORDC1, SCIRT, TMTC4, TMED10, TMEM184C, ENSG00000225979, C2CD2L, RPL3P7, NLRX1, MAD2L2, CISTR, POFUT4, P2RX5, FIGNL1, RAD17, AC115618.1, FUCA1, ENSG00000261691, AXIN2, DARS1-AS1, EVA1C, ZIK1, PXDN, KIF18B,
SLC41A3-AS1, PPT2, RPL5P34, LSM14A, ENSG00000258691, TUT7, ENPP1, TOMM40, ASXL1, CYLD, PIPOX, RPS27, PAICS, TMX3, PARGP1, AC104564.3, IL5, MIR301B, CYP27B1, ESYT1, RABGAP1L, MBTD1, CLASP2, MUC6, FADS2,
EPHA1, ENSG00000264176, ENSG00000279164, SLC25A26, ABCA2, AC135782.3, LAMTOR2, ATP6AP2, ENSG00000227073, UBE4A, ARL1, SERINC4, CFTR, ENSG00000226944, AC005703.1, MCRS1, ARL13B, PPIC, HASPIN, TMEM260, PRAM1, COPB2-DT, CYP2U1, ENTPD6, RNA5SP383,
CAPN8, ARMC8, HDHD2, HM13, RCE1, SNX1, TUBB4B, ZEB1-AS1, SPA17, MTERF3, VASP, WDR45B, MINDY1, UBR2, AL359317.1, ATXN7L3B, TOE1, LANCL2, ENSG00000246095, ENSG00000271022, CHFR, MAST4, SIPA1L2, CAPN15, TOM1,
PIGG, ENSG00000256100, ARMH4, CBR4, LUC7L2, ENSG00000247324, RMRP, PRKX, SRSF4, ANKRD13C-DT, AL133346.1, ZFP90, NT5DC2, GDF7, SSH1, SF1, ATP23, CHIAP2, RASAL2-AS1, DHDDS, MICAL2, CEP70, ENSG00000261886, LTB4R, CDC37L1-DT,
VSNL1, UICLM, AL353708.1, VPS26A, VTI1A, ZNF611, F2RL3, RBM15-AS1, AL133304.3, ENSG00000237363, GAPVD1, PSMA2, ENSG00000276116, DNAH1, PLVAP, ENSG00000255234, SOD1, PFKM, BIVM, GINS3, LY6G6C, ENSG00000260498, UBE2G2, YLPM1, BTAF1,
DDX42, ENSG00000213159, DARS1, DENND5B-AS1, PRSS16, GAREM2, PARD6A, LOC124906209, ZNF808, AFAP1, YWHAB, ZNF714, ENSG00000227910, CYTH1, BAZ2A, ENSG00000279117, ITGA4, LOC124904983, ENSG00000236172, ACTR10, MST1, LOC124900559, SNAPC2, AC104564.5, SNX27,
TRBJ1-4, SCMH1-DT, C8orf82, AC098934.4, GUSBP2, PHF6, ENSG00000275381, BRINP2, ENSG00000255104, ENSG00000255875, TPTE2-AS1, CHMP5, RPS21, FXR2, NUDT17, AC005224.1, SYF2, PFKL, ZNF286A, GNRHR2, RPL8, CAPN12, ZNF529, LINC00652, CFL1,
DIABLO, COA3, BLTP3B-DT, MAGOHB, MRPL40, AC008655.2, PDIA4, SNORD13, AC114284.1, UBXN2B, MMS19, HEXIM2, AC022098.4, RNVU1-27, CRACR2B, RPL37A, AC114488.3, ENSG00000256591, RORA, DHH-AS1, SOCS6, NFAT5, MRM3, PDGFD, PRKG1,
NRP1, ENSG00000250519, OGFRL1, AKIRIN2, ENSG00000231170, UBE2I, DDX21, TMEM106C, TRBV13, SESTD1, CLHC1, TCF7L1, ENSG00000234588, CARD10, SPG11, TRO, CBFA2T2, C1orf216, KCNS3, TELO2, DVL3, AGAP5, BORCS8, TOB1, CAPNS1,
TCTA, TULP2, UGT8, LNPK, AGRN, MORC3, ZNF761, ZNF300, ATG13, GSR, GEMIN2, GARRE1, ASB6, CDK18, SYCE3, SH3BP5, SLC48A1, ORAI3, FGR, AC084018.1, INTS11, RC3H1-DT, RFX3, ENSG00000226200, STK11,
ENSG00000258311, SUPV3L1, FBXL17, GRHL3, BAP1, TBC1D5, ENSG00000274605, KLHDC3, HEMK1, OGFOD3, AC087741.2, PTGER4, NFIB-AS1, LOC105371083, RNASEH1-DT, SIAE, MGAT2, APPL2, BMX, GSTCD, ART3, PDCD6, FAM193B, EGLN3, ENSG00000257119,
RALGAPB, HINT3, ENSG00000232618, LINC02453, ZNF691-DT, HRAS, CREB3, CCNA2, TMEM54, TTI2, ECI1, ENSG00000257135, ELOA, DROSHA, ZNF133, PHOSPHO2, PTGS2, ENSG00000267441, POLQ, FAF2, RUFY4, RTCA, AL117379.1, NUMBL, GDI2,
PELO-AS1, ATP5ME, PROS1, SEPTIN1, TBX21, MKNK1, RAD23B, SLC6A2, MTHFD1L, IKBKE, TMEM69, INTS14, METTL14-DT, PNPLA7, MUL1, ZNF12, SPRED1, VCPKMT, OARD1, AC017100.1, CTNNB1, EIF4A1P12, SSBP1, ZNF627, SYNJ2BP-COX16,
ENSG00000253695, HIVEP1, ENSG00000235483, AIG1, CUBNP3, TTC12-DT, LINC01144, ENSG00000249215, ENSG00000226756, SNAPIN, MDFI, DPY19L3-DT, ORC1, TVP23B, FNDC11, EIF3K, NCEH1, MIR5787, CRMP1, CFAP410, UPF3B, MIDN, HSP90AB1, DENND3, AC010198.1,
LINC01143, ZNF699, ENSG00000267120, KCTD5, ENSG00000225869, PSMD7-DT, ENSG00000282836, DDIAS, TTBK2, WAC, TMEM94, RBM10, SPRYD3, ENSG00000224647, RPS6KL1, LAMB1, PDXK, PRDM6-AS1, EIF4EBP3, SECISBP2, ZFAND2A, ENSG00000259609, ENSG00000251161, TOR1AIP1, HGS,
FKBP15, GNB2, TAF1B, AC121761.2, MIR638, PIK3CD, STIM2-AS1, AL513320.1, MRPL51, MRFAP1L1, NFKB2, TRUB2, WDR90, PRP4K, DHRS9, ENSG00000264545, MASP2, PCSK2, CEACAM1, ZNF780B, CGAS, PEX19, ABCE1, CEBPZOS, GPR19,
SNAP25, NTAN1, CYP2E1, RPL21P82, AC123912.1, SUOX, EPS8L2, ENTPD1-AS1, ENSG00000253555, RCC1L, CARM1, IL40, C1orf122, CDH23-AS1, MVD, H2BC6, CHMP4B, CEP126, GLTC1, ACTG1P12, KYAT1, MRRF, WASL, SELENON, ZNF608,
NOL4L, ENSG00000112541, MED4, ABCC11, AL392046.1, AC138466.1, TNS2-AS1, ENSG00000255166, LOC375196, MRPS21, NSD3, ANKRD24, VAMP8, PET100, SF3A3, MIA2-AS1, BLM, H4C12, LDLRAP1, FANCI, CLSTN1, MRPL46, ENSG00000224897, NFE2L1-DT, NUP155,
SETD1A, RIMBP2, CDC123, POLR2G, SLC25A12, COMMD1, PPP2R5B, APOL3, SLC4A1AP, WDR89, BMI1, TNFRSF1B, ABO, LRATD2, ENSG00000269145, ZNF324, ZNF461, PAQR8, ODAD4, SCO1, HMGA2, AC092681.3, CELF2, CCN1, TRABD,
UBE2O, AC099508.1, BRI3P2, BDNF, ENTPD7, TRAPPC11, DNAJB1, MYH9, TANC1, RIC8A, SLC33A1, MKS1, VEZT, MOB3A, EHD4, ENSG00000064489, DDX17, SREBF1, RPS10, TMEM121, ZCCHC8, CDCA5, AC026458.2, EGFL7, USP14,
LINC02985, PTGR2, ZNF138, GBA2, PJA1, ZCCHC7, KRT8P39, LURAP1, RILPL1, KCNK6, RASGEF1C, SMIM19, SCAMP3, ENSG00000242017, HSD11B1, SDHAF1, RABGEF1, BRCC3, NCAPG2, EIF5A, H2AC17, SPATA17, AC068987.2, TMEM182, TJP1,
BIRC6, AC126696.1, SLC52A2, SPR, DLL4, RARS2, ZC3H10, ENSG00000258657, AC139530.1, NR2F2, TTC1, KRT10-AS1, LINC00240, TGFB1I1, PRORP, DDI2, QSOX1, ZNF691, RPL19, MCEE, NFE2L1, MIR648, TOGARAM1, MICAL3, AC097358.2,
OAF, ZNF408, NPC2, ENSG00000249516, RN7SL832P, FIS1, UMODL1-AS1, AC243830.2, GOLGA4, TCERG1P2, FEZF1-AS1, HSBP1, DHX34, ALAD, ENSG00000273654, TRPM2, KCMF1, LRRC20, ZSCAN12, HIRA, RRM2B, LIMA1, MMP7, CEP350, AC020910.5,
RHEBL1, AC091564.6, SRA1, ZNF433-AS1, PLEKHB2, TRBV6-7, ANKS1A, PTGR3, ENSG00000279412, RPS17, PGM2, HDC, RNU6-418P, CH25H, EXOC4, TRPC4AP, MRPS5, ENSG00000259130, C19orf44, SLC46A3, ATP6V1H, DDX46, LETMD1, NPDC1, LMNB1-DT,
ENSG00000251131, TAF7, SRP72, AP2B1, SPATA4, TTC29, HES1, AC090229.1, AP005262.2, MYL6B-AS1, ENSG00000270280, POLR3H, PIMREG, TMEM201, ATP6V1E2, FBXL5, ZFAT, GOLGA7, ARHGAP9, SORBS1, PSAT1, RINT1, NDUFA10, PDE4DIPP6, TSPAN17,
ENSG00000282840, RNF32-DT, RFX1, COPS8, STAM, PARD6G-AS1, CADPS, SSH2, ZFAND5, AC007731.3, DPPA3P8, ENSG00000273155, KRT18P36, AP005271.1, EEF1AKMT3, KIF22, UTP18, HSPA2-AS1, GDPD1, AC092807.3, SPMIP6, STRBP, SESN2, ZNF596, ENSG00000253552,
NEU4, MIR548AW, AP003031.1, FAM174C, ENSG00000233974, SLC60A2, IFI27L2, TFAM, SMCO4, CEP15, STEAP3, ENSG00000230866, AC010632.1, AL355001.2, RSPH4A, ENSG00000255361, TRNT1, ENSG00000225066, DUOX2, PSMD3, MAST2, B3GALNT1, CDK11A, MCRIP1, UBA6-DT,
ETV1, LINC01336, SLC16A12, TYK2, PRH1, PPIE, NFASC, EXOC7, PPME1, DCTN6-DT, PAPOLG, ENSG00000277511, STX5-DT, VWA8, PARP4, SHOX2, B4GALNT3, ITGA11, NT5DC3, RPLP0P10, MX2, ZNF672, SDC1, RPH3A, LOC124900540,
AAAS, MADCAM1, ZPR1, ELMO2, SUCLG2-DT, AC006581.1, PIGQ, BACC1, ENSG00000197099, RRN3, SUN2, NEMP2, NDUFA2, RPSAP31, SMG7, TMEM135, PPIAP32, SLC36A4, IFIH1, TERF2, ZNF547, TMEM245, ENSG00000158169, ENSG00000268186, LINC02352,
IL32, MRPL52, CDH2, ATP5F1B, ZNF816-ZNF321P, BBIP1, ARL8B, PARP12, SMAD1, TMEM216, COX10-DT, PKD1L1, LOC100129734, TSPAN4, LOC101929609, MCL1, BLK, LINC00680, AL117339.4, AC002401.3, ACOXL, SYTL2, NEK6, MORN1, TUBA1C,
ZFP36, AP002433.1, ACAA1, MYO1H, ASCC1, ENSG00000279361, ZNF680, COPE, ENSG00000255973, XPC, ZNF92, HNRNPA3, ATF3, GALK2, CTR9, ENSG00000254678, COQ10A, ZNF230-DT, DHTKD1, ENSG00000261002, FAM204A, ENSG00000228551, AC010463.2, NFATC2IP, DNAH2,
TESK2, SNAP23, RPF1, RBMXL1, AP001062.2, SLC6A5, ANKS1B, AC026191.1, SLC4A11, ERVK3-1, KMT5C, HSPD1, NDUFB1, RPL23AP7, FUT6, SNRPF, IL17RE, TMED8, LEKR1, RIN3, ENSG00000280132, EDRF1, HMGN4, RBMS1, CNOT3,
RPL3, UGT1A12P, CHUK, OSGIN1, HOXD3, ENSG00000224505, ZNF582-DT, DIS3L2, ENSG00000258513, LINC01852, LINC00654, RNASEK, AC004825.2, LOC403312, NTSR1, ATF7IP, TEDC2, AL390856.1, NDUFA3P4, GPATCH11, GFM2, POLDIP3, ARID4B, L3HYPDH, AC114956.1,
LMNTD2-AS1, FBXW2, DPY19L4, RNA5SP278, CLK2, CSK, MRE11, ONECUT2, ORC4, JAKMIP2-AS1, LOC93463, ADA, RNFT1-DT, ZNF35, THAP9, LPIN2, CCS, AC090826.2, NFKBIZ, GDNF, ZNF202, ASPH, PLEKHM1P1, ZFP28, TRIM8,
MTMR4, LAMA5, COL20A1, PRKAR2A, DIP2C, MED8, GCN1, ENSG00000269837, GOLPH3, CD9, USP3, CDIPT, KLHL18, REXO4, TCF19, CENPX, HNRNPA2B1, EIF4E3, XRN2, AL020996.1, VEPH1, CSRP2, AURKA, SVIL-AS1, SNX19,
ADIPOR2, EPG5, ELF5, ENSG00000274259, ENSG00000271380, BTG1, CEBPB-AS1, ABI3, PRR11, SEZ6L2, SNAPC3, TMEM141, SLC25A44, LRRN4CL, ENSG00000219881, MPIG6B, LASP1, RGL2, HEXB, GEN1, ENSG00000229511, ENSG00000273129, FOXP4-AS1, USP49, TIAM1,
CGRRF1, EP300, MAK16, CSNK1G2, ENSG00000275646, FAM50A, AL049796.1, ENSG00000225216, ENSG00000230492, ENSG00000277611, ZNF839, CT62, CBR3-AS1, AP001160.3, XNDC1N, KIAA1586, SERPING1, TYW5, HYAL3, PFKFB2, RTN4, GMEB1, ZNF513, RANBP9, SP3,
AL359881.2, CTPS2, API5, ATL1, HIRIP3, USP2, NALT1, GSPT1, ENSG00000230630, ENSG00000239793, METTL26, CNTLN, CBX5, MBD6, DHPS, AC090044.1, XIST, ODR4, HNRNPK, AL137026.1, SH2B2, MIR4753, LINC01503, LOC124903031, ENSG00000213160,
ZNF17, CCDC82, TRAPPC3, LGALS8-AS1, U47924.2, BTNL12P, BRD3OS, CRYBG1, ABCB9, CTIF, AP003419.2, TK2, ACVR2A, ENSG00000237279, COPS8-DT, ZNF143, ELAVL4, ZBED3-AS1, MYOM2, CHMP3, MTUS1, PIGM, GGH, MTM1, RSBN1L,
METTL15, DNM1, STAMBP, GNGT2, ENSG00000278621, SS18L1, NIFK, LRCH3, ZNF708, NDUFB3, USP4, PCDH10, DENR, ZC3H7A, F8, NDUFAF8, SARS2, AC108676.1, TCF3, ENSG00000225938, MED9, CDCA8, GGPS1, ASXL2, SHD,
MIR1268B, AC090607.5, KCNH1, LSM7, RNF130, TNIP2, LOC124900399, PPP1R11, AC114489.1, ENSG00000272145, RNU6-1316P, TMEM242, DPYSL3, ACP4, ENSG00000272525, LOC105369167, CCDC51, IDH1-AS1, ONECUT1, DDHD2, ATP2B4, ARL8A, ZNF268, AC080013.6, STAB1,
PCDHGA11, PEAR1, PPM1G, TMEM179B, RYK, ZBTB48, CTNNAL1, LIG1, HLTF, CAMK2B, ZDHHC12, ISL1-DT, SNX12, PAXIP1, MTCH1, ALKBH7, TIPIN, TP53TG1, GOLPH3L, AKR1E2, UBE3C, CRELD1, LRFN2, CSNK1D, ROR1,
NLRP1, ELK3, PSTPIP1, SMG6, SNAI3-AS1, IL6RP1, ZNF593, ZFYVE26, CHCHD10, ZNRF2, DENND5A, TPX2, AHCTF1, PTPRD, RNU6-1089P, NFYA, PHLDA1-AS1, CEP19, NDUFA12, NARF, C8orf44, SDCCAG8, SPRY2, MBD2, DNAJC24,
MRPS34, ENSG00000282034, ZNF277, ENSG00000186448, EXD2, AP3B1, CDC42SE1, ENSG00000257477, AC135012.1, CILP, UHRF1, RNF2, LZTR1, LCMT1-AS1, ADAM30, SMU1, TIMM13, STAT2, CTPS1, TNPO2, DNAH3, ATP1A3, SCAND1, ENSG00000137843, ENSG00000228956,
CMAS, FAM110D, GFRA4, RAET1E-AS1, SPOP, TTLL3, DGCR8, SEC63, SLIRP-OT1, ECEL1, SPTY2D1, ACOT7, ENSG00000254855, ZNF860, GON4L, UBN2, FLT1P1, SNRNP35, POFUT3, RNASEH2A, YTHDC2, AL049651.2, DNAJC2, NISCH, PLCB4,
RTN4IP1, NDRG4, GLUD1P3, ACCS, MNX1-AS2, AC009950.1, TUBD1, VSIR, NDUFC1, AL133396.2, ENSG00000257052, ANGEL1, ENSG00000200084, AC011731.1, MFAP3, ATP6V1A, BOD1L1, ENSG00000235189, IFI27L1, WSB1, RAPH1, ENSG00000267582, SLC49A4, HMGCS1, WASHC2A,
GPHA2, FAM86HP, CETN3, OCIAD1, YY1AP1, ENSG00000265008, ENSG00000203441, TNIP1, PPP1R12C, MAD2L1BP, JOSD2, PIK3CA-DT, DDX28, ENSG00000228948, LLPH, RN7SL605P, PDCD6IP, JRK, ENSG00000279340, MAP4K2, ENSG00000203497, CACNG6, TBC1D30, TBX20, SSB,
ENSG00000229715, LINC01890, DOLPP1, AC016957.2, TMEM59, SMIM14-DT, CIAO3, PLEKHA7, LPCAT3, ENSG00000273340, TSEN54, ENSG00000213279, RND2, RAB33B, ZNF180, COA4, AC010504.1, CENPH, NTRAS, ANKRD39, P2RY1, MFSD12, LDOC1, ENSG00000282922, MARK3,
INIP, MORC2, PDE7A, LRP11, DUS1L, RMI1, ETS1, ENSG00000260493, ENSG00000259348, SLC67A1, HES7, BYSL, KBTBD7, ENSG00000245904, BTN3A2, ANAPC15, ATAD2, KIRREL3, GPS1, SDK1, CD46, USP8, SRSF1, PRKCSH, MTMR2,
HELQ, MARVELD2, CSKMT, HSF4, ENSG00000267827, ENSG00000233806, AL023806.1, PNN, ZSCAN20, LPAR1, SELENOO, SNORD14B, AP001972.4, ZNF696, ENSG00000249330, CDC5L, RNF139, RN7SL497P, ENSG00000228043, AC091271.1, CAPS, C6orf52, ENSG00000282907, SKP2, RNU11-3P,
MON1B, NDUFV2-AS1, ENSG00000269307, CNBD2, DNAJB5-DT, ZSWIM5, RIOK3, DNAJB5, CACUL1, FICD, OTUD6B-AS1, ZNF549, IFITM3, ARF5, NSUN5, STOML2, C22orf39, TMEM51, PANK4, LINC00846, ENSG00000268790, SLIT2, PDGFRA, ENSG00000215464, VAMP3,
PROSER1, UTP15, ENSG00000248245, RPL23AP5, RBAK, PROSER3, CXCL2, CLP1, ERG28, WDR37, PDS5A, NOPCHAP1, ACCSL, SYNGR1, CHMP2B, APOL2, OXSM, THRAP3, INHBA, HES6, USP9X, TRAF6, TNS1-AS1, SLC18B1, ELFN2,
PIN4, CDH13-AS2, PHYKPL, TLCD2, MROH8, SLC25A11, IL24, NFS1, ANKRD44, TBC1D24, RBKS, GPR137C, RUBCN, ZMIZ1-AS1, RABEP2, MDFIC, ZNF224, ANXA2R, PLPP6, EXOSC1, TSN, FXYD5, COQ8B, PXMP2, RWDD1,
NFKB1, HIVEP3, SNORA14B, POGK, LOC124906280, RIC1, RNF212, SETD2, ENSG00000249210, SLC25A16, DHRS11, PSMC5, MTR, UBE2F-SCLY, CDKN3, CCDC107, ENSG00000268750, CCDC157, SLC22A14, AJUBA, VRK3, HSPA9, EGR2, RNVU1-26, ABL1,
CEACAM16-AS1, TPRKB, RAD51-AS1, ENSG00000204872, DICER1-AS1, DAGLA, HINFP, VPS11, FAM222A, C11orf98, ACER2, IKBKGP1, ENSG00000224358, ZNF572, KSR1, SRSF8, AFTPH, SMARCD2, CNGA4, RHBDF1, MIR4999, UXT, STK11IP, ITGB1-DT, HOXA-AS3,
ENSG00000260565, SNRPB2, SORBS3, SRGAP2C, AC012451.1, ZBTB3, KCTD9, LINC00933, PFDN6, C8orf76, ENSG00000272195, ACADM, ENSG00000258777, NME6, RN7SL32P, ZSWIM3, EXOG, ANAPC16, MRPL39, ANKRD40, MICOS13, KDM4A, ZNF420, TPCN2, PLIN3,
VIPAS39, GFER, TFF1, HSPE1-MOB4, ENSG00000279142, ENSG00000225422, SPRED2, AL135818.1, ENSG00000280161, BANF1, MAN2C1, GSDMD, RNF111, FMN2, SMARCAD1-DT, AC138028.6, IP6K1, ORMDL1, GEMIN8, SUCLG2, TERF1, ENSG00000268400, ENSG00000267228, ROCK1, PMEL,
BFSP1, NR2F1, CYP2S1, RAD9A, PAFAH1B3, NTRK2, BLCAP, PRMT5, ZNF7, RAB5C, EIF2B2, TSPOAP1, ENTREP3, RNF34, GLUD1P2, ENSG00000215067, ZNF232, NUDCD3, SPATA33, RFC5, MIR1538, MICB, ANKS3, STX1B, SLC4A4,
H6PD, CSPP1, AIDA, NUDT5, GLIS3, RPL26, YAP1, ZNF814, SDF2, MIR4695, OPCML, MIR3200, LINC01709, DOC2A, BAK1, ENSG00000230140, ACSS2, FBXO21, ITLN1, SOX7-AS1, SLC4A2, PPP4C, TLX1, CCDC57, SLC39A11,
EIF1B, BTG3, GOLGA5, VCF2, ENSG00000277426, PPP1R16B, ENSG00000259984, AC109495.1, GID4, AURKB, NCK1, KCNQ2, TNFSF4, GTPBP1, SLC43A1, ZNF497, MAN1B1, AC021242.3, TRIM37, LOC124902769, VBP1, ARHGAP22, RGS14, LINC02851, MASTL,
GYS1, PGP, AL138831.1, BCL2L2-PABPN1, SAT1, PRKCH-AS1, FLAD1, TM6SF2, TRAF4, CCDC59, HMGXB3, CEP72, COX20, AC069148.1, QRSL1, LINC02361, ITGAV, ENSG00000227398, PAX3, ENSG00000272897, ENSG00000255292, TRIM5, PPP1R35, RN7SKP152, FOCAD-AS1,
SVIL, AC004877.1, AC113192.1, ENSG00000220804, IPO4, TMEM200A, VPS33B-DT, EMBP1, POLR1G, ENSG00000227014, AKAP1-DT, CPSF3, SORT1, HTATSF1, HTATIP2, ENSG00000258411, KLHL42, DDX19A, AC009961.1, GVINP1, ENSG00000279840, CCAR2, ZNF76, ENSG00000268133, IL17C,
PTP4A1, NUP214, ENSG00000281039, FRMD6, INTS1, FUOM, ERLEC1, TBCC, FBXW11, RPS14, TRIM27, LOC124901507, DDA1, AL360091.2, NADSYN1, ENGASE, INO80, TMEM38A, SACM1L, ADGRL2, KCNB1, MIR34AHG, SMARCD1, PABPC4, EIF3I,
PDLIM7, ZNF473-AS1, TMEM131, GOLGA3, TMEM138, ENSG00000229970, USP38, KAT14, SH3RF3, CCDC200, COL19A1, ZW10, PIGV, MVB12A, EBPL, ZNF573, LURAP1L, CFDP1, CYP4V2, RNU6-1276P, LOC105375743, IRF2BP1, JUP, ENSG00000248587, FBXW5,
ZNF778-DT, FLII, LTBP4, ENSG00000236409, NDUFB7, SMOC2, ZNF271P, AC009120.2, TNC, B3GNT7, BIN1, DCHS2, NXPE3, FAT2, CHD2, PPP1R13L, MIR6790, CLN3, ARL16, C11orf96, PPIH, METTL9, TTC23L, AL161669.3, ATG16L2,
SPAAR, NFX1, FASTKD2, IDH3G, TIMM22, CCZ1, DSCC1, SPAG9, GLRX3, BNIP2, SLC1A1, DAB1-AS1, GPR35, LOC283683, NHLRC1, LSM2, L3MBTL1, NFYB, SEPTIN5, ZNF276, USP19, FOXK2, NRP2, ARRDC1-AS1, PITX1-AS1,
GLIPR1L2, ENSG00000263212, ISOC2, ABLIM1, SOX12, ENSG00000219095, SCYL2, SURF2, ENSG00000233695, ENSG00000282527, RNVU1-3, AC093249.2, TTC7A, EXOSC6, KIF14, PLA2G15, SMIM30, FAM168A, LINC02175, FBXO45, CATIP-AS1, PCGF6, AC074050.3, MIR6792, DNAH17,
RNU2-4P, SPCS3-AS1, TFIP11, ENSG00000237126, ZNF850-DT, PIANP, DYNLT2B, MAN1A1, BCAP31, ENSG00000270604, ENSG00000213036, MCMBP, MYRF, AC023347.1, ZNF488, ENSG00000268107, PARN, ANP32A, IL1RAPL2, ZFAND6, RB1-DT, VRK2, C1D, BAALC, PTPRE,
TROAP, MGAT1, RNU6-938P, MRAS, EMC4, LINC00574, RDH14, CCDC102B, NCLN, AC015802.4, ENSG00000103472, TXNRD1, RSRC1, AC005920.1, AKNA, ENSG00000261427, SCNN1B, RBCK1, SBDSP1, PPIL4, NAGK, TPK1, SFSWAP, CWF19L2, TMEM129,
LINC02603, EML4, SVIP, CIZ1, AL359710.1, IER5, SYTL1, XAB2, JMJD1C, COL21A1, AC012313.7, APP, MSL3P1, FAM187A, ZNF485, ENSG00000226419, PRPF3, GIMAP8, LNP1, ZNF785, DAZAP2, LINC01775, ENSG00000259322, UST, NUP153,
NCSTN, KIAA1549L, OIP5-AS1, OR10K1, GUSBP1, CCHCR1, CDV3, ATP5MJ, ANKRD37, AC011815.1, AK2, LINC03002, DUX4L26, EGFLAM-AS2, USP45, MAPK1IP1L, PNO1, CNNM3, GMPPA, FLCN, SWI5, NTPCR, ENSG00000224043, YPEL5, MEGF11,
RUSC1-AS1, TCP1, DHX29, KCTD19, PDE4A, ENSG00000249249, ZFAS1, ENSG00000205100, AC134682.1, HERC2P2, IL5RA, NEIL1, TADA3, NUP42, RABEPK, AP000873.4, ARNT2, TSFM, RNF19A, ENSG00000244573, ANO6, ERI3-IT1, ATP5MK, PFN4, RAP1GDS1,
ACTMAP, ODF2, ENSG00000255045, FDFT1, LOC105369147, FAM120AOS, GJB3, AC010319.3, VARS1, ARHGEF10, SLC25A20, SNORD52, ENSG00000116957, NOLC1, C12orf76, PRADC1, ENSG00000271784, FAM86GP, ENSG00000248278, ENSG00000262304, CAMK2A, GPI, LINC01605, ENSG00000250634, FAM107B,
H2BC11, HYLS1, ZNF85, ENSG00000232281, AD000671.3, PTMA, CENPPP1, ENSG00000223928, RUSF1-DT, CHRM4, ENSG00000225813, NDFIP1, COPS9, ZBED8, IZUMO4, HACL1, ANKRD54, PAPOLA, PPP3R1, ZNF606, GGCX, PIGT, IDH1, NPM1P23, CHD1,
LINC00662, LOC100507384, ENSG00000260806, MUC4, AQR, ZSCAN9, STAM2, NUDT18, PPP1R3D, ENSG00000269388, ZWILCH, PLPBP, MIER1, ACACA, PCBP1, LIG4, MIR518A1, DCC, SMIM12, SRP14-DT, ZNRF3-AS1, AIFM1, GDAP2, OAT, RAB40C,
EDC3, ENSG00000228323, SMARCA2, LINC00467, RPL9, ENSG00000232830, EIF3B, C3orf38, ENSG00000215447, BAHCC1, NDUFB9, FGF7, XYLT1, SLIRP, OSBPL7, SEPHS1P6, SYTL3, CLTA, IFFO1, GCAT, AC012313.9, WDFY3, CFAP119, STEAP2-AS1, SIDT1,
ENSG00000225580, PA2G4, SELENBP1, EMC7, SLC19A3, Z98752.4, SF3B3, CEP135, GRK6, FAM8A1, AL035541.1, SNX21, CCPG1, SLC35D3, ENSG00000248925, PDCD10, ADCK1, ENSG00000260350, MIR100HG, MIR7155, GATAD1, NR4A3, CA14, ENSG00000273536, ZBTB1,
IGHVII-28-1, YIPF2, ASB16, POLR3D, SENP5, LINC01128, MAPK8, UBE2S, ANKRD34A, CST12P, SLC39A9, USP22, LCE4A, ENSG00000258465, PLAGL1, C20orf173, ATXN1L, TPRG1L, FYRD1, ENSG00000272086, RTN2, PSMG3-AS1, ZNF701, MAPK13, MIR145,
SPECC1L-ADORA2A, MYH9-DT, MIR7150, VKORC1, CEP43, ERV3-1, AP2A1, EXOC3L2, ENSG00000255921, DNAJC13, ALKBH1, ERCC6L2-AS1, BBS4, GNAI3, YBEY, GPD2, AC078802.1, DYNLL1, RING1, ABCB7, QTGAL, ENSG00000267280, RASGRF1, ENSG00000225169, CYP51A1,
PLEKHA6, NUDT9, KTI12, TCEA2, LINC01426, DENND6A, LOC101929494, ST18, CAPN3, PUF60, PELATON, XIAP, TFIP11-DT, TGIF2, ENSG00000262810, ENSG00000215158, POMP, STYK1, SLC25A14, DNM2, ZSCAN32, CCNE1, LINC-PINT, NDUFA7, PDK2,
TAF9, USP40, EIF3J, RUFY1, ENSG00000272273, MTIF2, YPEL2, PAXBP1-AS1, DLX6, ASIC1, ZNF48, KRIT1, ZFP1, PSMD11, EIF2AK3-DT, ZNF702P, SZRD1, AGO3, LOC124902453, FLVCR1, PON3, HBP1, CHRNB1, MIR4497, AC022182.1,
SAMTOR, ANKZF1, BRME1, CCDC163, TMEM71, HNRNPL, SAP30L-AS1, ODAD1, KNTC1, TRMT10C, FCHSD1, ADSS2, SLC8B1, ENSG00000283179, PSIP1, DHX38, PRAC2, UBE2B, AC017083.1, PNPLA8, TRIAP1, LTN1, HSPA2, MAPK10, ENSG00000261084,
RAC3, XRCC5, TNS2, EFCAB11, HNRNPC, TRIP10, EPOR, ENSG00000255236, ARID1A, STRA6, NFKBIA, NOS2, ENSG00000222895, UBA52, PJA2, NDUFS8, KIF4A, ECE2, MIR760, GRK3, ZNF222, MARCHF2, AGXT, ZNF836, ENSG00000267740,
CRAMP1, COL14A1, ST13P19, ENSG00000260874, ENSG00000246982, POFUT2, GTF2A1-AS1, AC009034.1, ENSG00000272647, TBC1D15, STT3A, DAPK2, TENM4, CEP295, MDC1, TSHZ1, PTPRG-AS1, FERRY3, PCOLCE, LINC02991, DHX40, BHLHE40-AS1, MAGOH-DT, SSX1, PBX2
